# LDHB

Organism: Homo sapiens
Source: miEAA, miRTarBase mature

microRNAs (13):
hsa-miR-221-3p hsa-miR-23a-3p hsa-miR-24-3p hsa-miR-20a-5p hsa-miR-324-5p hsa-miR-210-3p hsa-miR-197-3p hsa-miR-185-5p hsa-miR-766-3p hsa-miR-186-3p hsa-miR-100-5p hsa-miR-615-3p hsa-miR-375-3p
